# enhanced lipolysis

Organism: Mus musculus (genes given as human orthologs)
Source: Harmonizome dataset MPO Gene-Phenotype Associations
Set type: phenotype
Association: gene-phenotype associations from phenotyping studies of knockout mice
Measurement: association by various assays depending on phenotype

increase in the rate of the hydrolysis of fat into free fatty acids (Mammalian Phenotype Ontology, MP_0008034)

Genes (16):
ANGPTL4 BSCL2 CAV1 CCDC80 CERS6 CIDEA CIDEC CTF1 FGF21 G0S2 LGALS12 MPG PDE3B PLIN1 RASGRF1 SERTAD2

Link: http://www.informatics.jax.org/searches/Phat.cgi?id=MP:0008034
